Organism: Homo sapiens
Source: Probes & Drugs

Targets (18):
- FBXO3 (F-box protein 3): biochemical pActivity 4.75
- FFP: biochemical pActivity 5.55
- FTL (ferritin light chain): biochemical pActivity 4.25
- HSP90AA1 (heat shock protein 90 alpha family class A member 1): biochemical pActivity 6.03
- KCNH2 (potassium voltage-gated channel subfamily H member 2): cellular pActivity 6.51
- KDM4E (lysine demethylase 4E): biochemical pActivity 4.55
- KMT2A (lysine methyltransferase 2A): biochemical pActivity 4.05
- L3MBTL1 (L3MBTL histone methyl-lysine binding protein 1): biochemical pActivity 5.4
- MAPK1 (mitogen-activated protein kinase 1): biochemical pActivity 4.9
- MAPT (microtubule associated protein tau): biochemical pActivity 5.0
- MEN1 (menin 1): biochemical pActivity 4.05
- NPSR1 (neuropeptide S receptor 1): biochemical pActivity 4.8
- PAX8 (paired box 8): cellular pActivity 5.54
- PF3D7_1443900: biochemical pActivity 6.2
- POLB (DNA polymerase beta): biochemical pActivity 4.55
- RIOK2 (RIO kinase 2): biochemical pActivity 6.7
- RORC (RAR related orphan receptor C): biochemical pActivity 5.68
- TGR: biochemical pActivity 4.75

Compound: ERGi-USU
